response to antineoplastic agent
Homo sapiens, Gene Ontology annotations

Any process that results in a change in state or activity of a cell or an organism (in terms of movement, secretion, enzyme production, gene expression, etc.) as a result of an antineoplastic agent stimulus. An antineoplastic agent is a substance that inhibits or prevents the proliferation of neoplasms.

Identifier: GO:0097327
Parent terms: is a response to chemical
Aspect: biological process
Evidence codes: IEA electronic annotation

Genes annotated directly (1):
- RAP1A (RAP1A, member of RAS oncogene family): involved in, IEA
